microRNA set: GO0042632 cholesterol homeostasis
Species: Rattus norvegicus
Database: miEAA, miRWalk GO mature

microRNAs (3):
- rno-miR-125a-3p
- rno-miR-125a-5p
- rno-miR-455-5p
